Organism: Drosophila melanogaster
Source: FlyEnrichr library GO Molecular Function 2018
Set type: genes annotated to a Gene Ontology molecular function

Genes (67):
CG4849, Dgp-1, eIF6, eIF2Bdelta, CG11726, mxt, eEF1alpha1, eIF2Balpha, eIF4B, eEF5, eIF2Bepsilon, eIF2D, eIF3k, CG2017, eIF3l, eIF4E6, eIF2beta, eIF3f2, eRF3, eIF3b, eIF1, eIF4E3, eIF2A, eIF3a, eIF3e,
eIF4G2, eIF4H1, eIF5B, eEF1delta, eIF2gamma, eIF3d1, mEFG1, eIF3f1, eIF3i, eIF5, NAT1, orb, eEFSec, eIF2Bgamma, eIF4E5, eIF2Bbeta, eEF1gamma, mRRF2, eIF3j, eIF3c, eEF1alpha2, mEFTs, eIF2alpha, eIF3g1, eIF4A,
eIF4E4, eIF4E7, mEFTu1, eIF4G1, eIF4H2, mEFTu2, mIF3, eIF3d2, mIF2, eRF1, orb2, eIF1A, eEF2, eIF3g2, eIF4E1, eEF1beta, eIF3h

Set: translation factor activity, RNA binding (GO:0008135)
